Organism: Homo sapiens
Source: Gene Ontology annotations
Aspect: biological process
Evidence codes: IBA biological aspect of ancestor; IEA electronic annotation; TAS traceable author statement

Genes annotated directly (3):
- SLC6A2 (solute carrier family 6 member 2): involved in, IBA
- SLC6A3 (solute carrier family 6 member 3): involved in, TAS; IEA
- SNCA (synuclein alpha): involved in, TAS PMID:21320589

GO term: dopamine uptake involved in synaptic transmission
The directed movement of dopamine into a presynaptic neuron or glial cell. In this context, dopamine is a catecholamine neurotransmitter and a metabolic precursor of noradrenaline and adrenaline.
Identifier: GO:0051583
Synonyms: dopamine import involved in synaptic transmission; dopamine reuptake involved in synaptic transmission
Parent terms: is a dopamine uptake; is a neurotransmitter reuptake; part of synaptic transmission, dopaminergic
